# ureteric bud morphogenesis

Organism: Bos taurus
Source: Gene Ontology annotations
Aspect: biological process
Evidence codes: IEA electronic annotation

The process in which the ureteric bud is generated and organized.

Genes annotated directly (1):
- HES1 (hes family bHLH transcription factor 1): involved in, IEA

Further genes annotated to more specific terms (14):
- BMP4 (bone morphogenetic protein 4)
- CITED1 (Cbp/p300 interacting transactivator with Glu/Asp rich carboxy-terminal domain 1)
- FGF1 (fibroblast growth factor 1)
- FGF2 (fibroblast growth factor 2)
- GATA3 (GATA binding protein 3)
- GREM1 (gremlin 1, DAN family BMP antagonist)
- HOXA11 (homeobox A11)
- HS3ST3A1 (heparan sulfate-glucosamine 3-sulfotransferase 3A1)
- HS3ST3B1 (heparan sulfate-glucosamine 3-sulfotransferase 3B1)
- NOG (noggin)
- PAX2 (paired box 2)
- TCF21 (transcription factor 21)
- TMEM59L (transmembrane protein 59 like)
- WT1 (WT1 transcription factor)

Identifier: GO:0060675
Parent terms: is a mesonephric tubule morphogenesis; part of ureteric bud development
Child terms with annotated genes: branching involved in ureteric bud morphogenesis (11); ureteric bud formation (3); ureteric bud elongation (1)
